Organism: Canis lupus familiaris
Source: Gene Ontology annotations
Aspect: biological process
Evidence codes: IEA electronic annotation

Genes annotated directly (1):
- TRIM16 (tripartite motif containing 16): involved in, IEA

Further genes annotated to more specific terms (12):
JAK3 STAT5A STAT6 LOC100686341 JAK1 GHR STAT3 A1BG JAK2 CSF2RA GH1 TYK2

GO term: response to growth hormone
Any process that results in a change in state or activity of a cell or an organism (in terms of movement, secretion, enzyme production, gene expression, etc.) as a result of a growth hormone stimulus. Growth hormone is a peptide hormone that binds to the growth hormone receptor and stimulates growth.
Identifier: GO:0060416
Synonyms: response to growth hormone stimulus
Parent terms: is a response to peptide hormone
Child terms with annotated genes: cellular response to growth hormone stimulus (12)
